Organism: Mus musculus
Source: Gene Ontology annotations
Aspect: biological process
Evidence codes: IEA electronic annotation; ISO sequence orthology; ISS sequence or structural similarity

Genes annotated directly (2):
- Rab43 (RAB43, member RAS oncogene family): involved in, ISS; IEA; ISO
- Usp6nl (USP6 N-terminal like): acts upstream of or within, ISO | involved in, ISS; IEA; ISO

GO term: retrograde transport, plasma membrane to Golgi
The directed movement of substances from the plasma membrane back to the trans-Golgi network, mediated by vesicles.
Identifier: GO:0035526
Parent terms: is a vesicle-mediated transport
